Organism: Candida albicans SC5314
Source: Gene Ontology annotations
Aspect: biological process
Evidence codes: IBA biological aspect of ancestor; IEA electronic annotation

Genes annotated directly (3):
- CAALFM_C106700WA (uncharacterized protein): acts upstream of or within, IEA | involved in, IBA
- CAALFM_C208960CA (uncharacterized protein): acts upstream of or within, IEA
- RGD1 (Rgd1p): acts upstream of or within, IEA

Further genes annotated to more specific terms (1):
GSC1

GO term: mitotic division septum assembly
The assembly and arrangement of a septum that spans the plasma membrane interface between progeny cells following mitotic cytokinesis. The progeny cells that form a division septum are not able to exchange intracellular material.
Identifier: GO:0140278
Parent terms: is a division septum assembly; is a mitotic cytokinetic process
Child terms with annotated genes: secondary cell septum biogenesis (1)
